phagosome maturation (GO:0090382)
Mus musculus, miEAA, GO Annotations indirect mature

microRNAs (10):
mmu-miR-466n-5p mmu-miR-124-3p mmu-miR-15a-5p mmu-miR-466l-5p mmu-miR-466i-5p mmu-miR-466k mmu-miR-24-3p mmu-miR-340-5p mmu-miR-9-5p mmu-miR-466d-5p
